Organism: Homo sapiens
Source: Enrichr library ClinVar 2025
Set type: genes associated with a disease
Resource: https://www.ncbi.nlm.nih.gov/clinvar/

Genes (26):
ARTN ATM BARD1 BRCA1 BRCA2 BRIP1 CHEK2 FZR1 HNF1A MLH1 MRE11 MSH2 MSH6 MUTYH PALB2 PIK3CA PMS2 POT1 PROC PTCH2 PTEN RAD50 RAD51C RAD51D RET
TP53

Gene list: BREAST CARCINOMA
